Disease: amelogenesis imperfecta hypomaturation type 2A2
Species: Xenopus tropicalis
Database: Alliance of Genome Resources disease annotations
Description: An amelogenesis imperfecta that has material basis in homozygous mutation in the matrix metalloproteinase-20 gene (MMP20).
Identifier: DOID:0110060
Synonyms: AI2A2; amelogenesis imperfecta hypomaturation type IIA2; amelogenesis imperfecta, pigmented hypomaturation type, 2; amelogenesis imperfecta type IIA2
Parent terms: is a autosomal recessive disease; is a Amelogenesis Imperfecta Hypomaturation Type
Evidence codes: IEA electronic annotation

Associated genes (1):
- mmp20 (matrix metallopeptidase 20): implicated via orthology, IEA based on MMP20 (Hsa), Mmp20 (Mmu)
